Organism: Homo sapiens
Source: Harmonizome dataset DEPOD Substrates of Phosphatases
Set type: phosphatase
Association: substrate-phosphatase associations from curation of literature and protein informatics databases
Measurement: association by data aggregation

Genes (7):
- CILK1 (ciliogenesis associated kinase 1)
- RAF1 (Raf-1 proto-oncogene, serine/threonine kinase)
- CDC37 (cell division cycle 37, HSP90 cochaperone)
- MAPT (microtubule associated protein tau)
- BAD (BCL2 associated agonist of cell death)
- NR3C1 (nuclear receptor subfamily 3 group C member 1)
- MAP3K5 (mitogen-activated protein kinase kinase kinase 5)

Gene set: PPP5C
protein phosphatase 5, catalytic subunit. This gene encodes a serine/threonine phosphatase which is a member of the protein phosphatase catalytic subunit family. Proteins in this family participate in pathways regulated by reversible phosphorylation at serine and threonine residues; many of these pathways are involved in the regulation of cell growth and differentiation. The product of this gene has been shown to participate in signaling pathways in response to hormones or cellular stress, and elevated levels of this protein may be associated with breast cancer development. Alternative splicing results in multiple transcript variants. [provided by RefSeq, Feb 2011] (NCBI Entrez Gene Database, 5536)
Link: http://www.koehn.embl.de/depod/showp.php?gene=PPP5C
